Transcription factor: Sox30 (SRY (sex determining region Y)-box 30)
Species: Mus musculus
Database: TFLink, small- and large-scale evidence

Targets (952):
1700064H15Rik, 1700102P08Rik, 1810010H24Rik, 4930404H24Rik, 4930503E14Rik, 4930524J08Rik, 4930579F01Rik, 4933402J07Rik, 4933406P04Rik, 4933408J17Rik, 4933424G06Rik, Aagab, Abcf2, Abhd17b, Abi2, Acad11, Acadl, Acot4, Acot7, Acr, Acrbp, Acsl1, Actg1, Actr1b, Adam12,
Adam22, Adamts19, Adamts8, Adgrg6, Adipor2, Adnp, Adnp2, Ado, Aff4, Afg3l1, Agpat2, Aif1, Ak1, Ak6, Akap14, Akirin1, Allc, Alms1, Amer2, Anapc10, Ankrd28, Ankrd44, Ankrd9, Anks1b, Anp32e,
Ap1ar, Ap1g1, Ap4m1, Appl1, Aptx, Aqp7, Arfgef1, Arhgap33, Arhgap35, Arid2, Arl4a, Arl6ip6, Armc10, Asap1, Ash1l, Asic1, Asxl2, Atf1, Atn1, Atosa, Atp1b1, Atp2b1, Atp2c1, Atp9b, Atpaf2,
Atxn2l, Atxn7l3, Bag5, Bambi, Bap1, Bbs5, BC034090, BC049762, Bcas2, Bcl2l1, Bcl6, Bend3, Bicdl1, Bicral, Bmi1, Bmp2k, Bmpr1a, Bola1, Bola3, Bop1, Bora, Brca1, Brd2, Brpf1, Btbd9,
C1qbp, Cacna2d1, Cacybp, Cage1, Calm1, Calm2, Calm3, Camk2b, Camk2d, Casz1, Catsperg1, Cbfa2t2, Cbl, Cbln1, Cbx7, Ccdc126, Ccdc30, Ccdc9, Ccer1, Ccnb2, Ccnd3, Cct2, Cct4, Cct7, Cd164,
Cd2ap, Cdc42, Cdca4, Cdca7l, Cdh4, Cdk13, Cdk8, Cdkn1c, Cdkn2aip, Cdkn2c, Cdv3, Celf3, Cep120, Cep350, Cep95, Cfap184, Cfap20, Cfap36, Cfap47, Cfdp1, Cgnl1, Chd1, Chd2, Chd5, Chka,
Chrna7, Chtf8, Cic, Cimip4, Cisd2, Cks2, Clgn, Clk4, Cmip, Cmss1, Cnr1, Coa8, Colgalt1, Commd3, Coq8b, Coro1c, Coro2b, Cpeb1, Cpeb2, Cramp1, Crebrf, Crebzf, Crmp1, Crtc1, Cry1,
Crybg3, Cse1l, Cstf2, Ctag2, Ctbp1, Ctnnb1, Cttnbp2, Cuedc1, Cux1, Cux2, Cxxc4, Cyp20a1, Cyp51, Cypt1, Cypt12, D5Ertd579e, Dag1, Dalrd3, Dap3, Dapk1, Dazap1, Dbil5, Dbn1, Dcaf6, Dcdc2a,
Dctn4, Dcun1d4, Ddhd1, Ddx17, Ddx4, Dennd4b, Denr, Derpc, Dhfr, Dhx15, Dipk1a, Dipk1b, Dipk2a, Dlx6, Dmrta2, Dmxl2, Dnai3, Dnaja4, Dnajb12, Dnajc10, Dnajc5b, Dnmt3b, Dock7, Dot1l, Dpy19l1,
Dpysl2, Drap1, Draxin, Dstn, Dtwd2, Dusp12, Dusp18, Dusp4, Dyrk1a, Dyrk1b, Dzank1, Eaf2, Ecpas, Edem1, Eef1a1, Eef1d, Efhd2, Efnb2, Egln2, Egr3, Eif4a1, Eif4a2, Eif4a3, Eif4g2, Eif5,
Eif5a, Eif5b, Elapor1, Elovl2, Emx2, Enox1, Epb41, Epc1, Epha5, Ermp1, Ero1a, Exosc3, Ext1, Fam131b, Fam178b, Fam209, Fam220a, Fam228b, Fam76a, Fam81a, Fam98c, Fasn, Faxc, Fbxl13, Fbxl16,
Fbxo30, Fbxo34, Fbxo36, Fbxo46, Fcho1, Fdft1, Fhl1, Fhl3, Fkbp7, Fmnl2, Fnbp1l, Fndc3a, Fndc3b, Fnip2, Foxf2, Foxj2, Foxp1, Frat1, Fsip2l, Ftmt, Fut8, Fyb1, G2e3, Gabra4, Gabrb1,
Gabrb3, Gabrg3, Gadd45a, Gas2, Gatad2b, Gatc, Gemin4, Gfpt2, Ggact, Ghitm, Gid4, Gjd2, Gli3, Glod4, Glyr1, Gm10717, Gm10722, Gm10800, Gm10801, Gm11149, Gm1527, Gm16506, Gm17019, Gm20821, Gm21083,
Gm21149, Gm21190, Gm26965, Gm28051, Gm37988, Gm49486, Gm5464, Gm5941, Gm6401, Gm6526, Gm7361, Gm8127, Gm8212, Gm8232, Gm9758, Gmeb2, Gmfb, Gna12, Gnaz, Gng5, Golgb1, Gon7, Gorasp1, Gpbp1, Gphn,
Gps1, Gpx4, Gpx6, Gramd4, Grb10, Grip1, Grsf1, Gsg1, Gspt2, Gtf2e2, Gtf2h5, Gtf2ird2, Gtsf1l, H1f9, H2ac18, H2az1, H2az2, H2bc21, H3-3a, Hace1, Haus5, Hbp1, Hdgf, Hdgfl3, Hfm1,
Hhex, Hipk2, Hirip3, Hmgb1, Hmgcr, Hmgn1, Hmgn2, Hnrnpa0, Hnrnpa2b1, Hnrnpab, Hnrnpd, Hnrnpr, Hook3, Hoxd8, Hp1bp3, Hsf1, Hsf5, Hspa4, Hspa4l, Hspbp1, Hspe1, Htr6, Ica1, Ift140, Ift70a2,
Ift74, Ift88, Igf2bp3, Igfbp7, Ikzf3, Ing1, Ino80e, Insig1, Iqce, Iqch, Irf2bp1, Irf2bp2, Isg20l2, Isl1, Jarid2, Jmjd1c, Josd1, Josd2, Jph1, Kansl1, Kbtbd2, Kcnb2, Kcnc1, Kcnc4, Kiaa0100,
Kif17, Kif24, Kif2a, Klf15, Klhdc3, Klhl35, Klhl7, Kmt2b, Kmt5b, Knop1, Kpna3, Kpna4, Krt88, Lancl2, Larp7, Lbr, Lcorl, Leng8, Lin54, Lmnb1, Lmo4, Lrba, Lrch1, Lrp12, Lrp5,
Lrrc73, Lrrc74a, Lrrc8b, Lrrc8d, Lsm4, Ltbp1, Lypla1, Lyrm7, Macroh2a1, Mad2l2, Maml1, Map1a, Map1lc3a, Map3k1, Map4, Map6, Map9, Mapk6, Mapk8ip2, Mapre1, Marchf10, Marchf6, Marchf8, Marcks, Mast3,
Mcl1, Mcm7, Mcmdc2, Mcoln1, Mcts2, Mcu, Med25, Meig1, Meiosin, Met, Mettl25b, Mex3c, Mfsd11, Mfsd12, Mgat4a, Mgll, Misfa, Mlf1, Mme, Mnt, Morc2a, Morf4l1, Mov10l1, Mpc2, Mrm3,
Mrpl45, Mrpl48, Msh3, Msl1, Msl2, Msmo1, Msto1, Mthfd2l, Mtx1, Mycbp, Naa40, Nabp1, Nadk2, Nbr1, Ndrg3, Nelfe, Neurl1a, Nfib, Nkx2-6, Nmrk1, Noc2l, Nol4l, Nop56, Notch4, Nr2f6,
Nrbp1, Nrdc, Nrm, Nsd2, Nsg1, Nsmaf, Nsun2, Nsun4, Nucleolin, Nudc, Nudt2, Nudt3, Nufip2, Nup210, Nup42, Nup93, Obsl1, Odc1, Odf2, Or5k17, Osbpl10, Ostf1, Otud1, Otud4, Otud7a,
Pacs1, Pafah1b1, Pals1, Pals2, Papola, Papss1, Paqr9, Pard3, Pard6b, Patz1, Paxbp1, Pcbp1, Pced1b, Pcmt1, Pcna, Pdcd2, Pde3b, Pde8b, Pdp1, Pds5a, Pdzd4, Pdzrn3, Peli1, Pex5l, Pfn4,
Pgap2, Pgm2l1, Pgrmc2, Phf13, Phf20, Phf24, Phf7, Phospho1, Phyhipl, Picalm, Pick1, Pik3cb, Pik3ip1, Pinlyp, Pkdrej, Pla2g10, Plcb4, Plxdc1, Pnma1, Podxl2, Pogz, Polr1h, Polr1has, Pom121l2, Popdc1,
Ppa2, Ppara, Ppm1a, Ppp1r11, Ppp1r3c, Ppp1r3e, Ppp2r3d, Ppp2r5a, Pradc1, Prdm11, Prdm15, Prdm4, Prickle1, Prkacb, Prkar1b, Prkci, Prkcz, Prkd3, Prok2, Prpf40a, Prpsap1, Prr14, Prr16, Prr23a1, Psd3,
Psme2, Pstpip2, Ptbp1, Ptges3, Ptgfrn, Ptgr3, Ptk2, Ptma, Ptp4a1, Ptpn13, Ptpn2, Ptpn4, Ptpn9, Pts, Pttg1ip, Pura, Pwwp2a, Pwwp2b, Pwwp3a, Qrich1, Rab6a, Rab8a, Rad17, Radil, Ralgps2,
Raly, Ranbp1, Ranbp9, Rassf1, Raver2, Rbbp4, Rbbp6, Rbm26, Rbpj, Rbpms, Rcor1, Repin1, Rex1bd, Rfc1, Rfng, Rfx2, Rhbdd3, Rheb, Ribc2, Ring1, Riok1, Riok2, Rlf, Rnf113a2, Rnf130,
Rnf138rt1, Rnf139, Rnf144a, Rnf151, Rnf170, Rnf227, Rnf31, Rnf4, Ror2, Rpf2, Rpl18, Rpl24, Rpl36a, Rps2, Rsrp1, Rtn4, Runx1t1, Rxrb, Rybp, Sacs, Satl1, Scin, Sde2, Sec16a, Senp1,
Senp2, Senp3, Serac1, Setbp1, Setd2, Setx, Sfi1, Sfmbt1, Sfxn4, Sh2d6, Sh3gl3, Sh3rf1, Sh3yl1, Shb, Shcbp1l, Shisa6, Shq1, Shroom3, Sik1, Sik3, Sirt2, Siva1, Skic2, Skor1, Skp1,
Slc16a1, Slc22a14, Slc22a23, Slc25a38, Slc25a53, Slc27a2, Slc2a3, Slc30a4, Slc39a7, Slc41a2, Slc43a2, Slc4a4, Slc66a2, Slc7a5, Sltm, Smad5, Smarca4, Smc1b, Smc3, Smg9, Sncaip, Snu13, Snx14, Snx24, Snx7,
Sod1, Sort1, Sox4, Sp2, Spaca1, Spaca7b, Spag4, Spata1, Spata7, Spats2, Specc1, Speer4c1, Speer4e1, Sphk2, Spout1, Sppl3, Sptbn1, Spz1, Src, Srcin1, Srd5a1, Srd5a3, Sri, Srsf1, Srsf11,
Srsf2, Srsf9, Ssbp4, St13, St8sia6, Stac, Stard10, Stat5b, Stau2, Stk11, Stk39, Stox1, Strbp, Stt3b, Stx11, Stxbp5, Sumo3, Sun2, Sun5, Suv39h2, Syde2, Syncrip, Tada2b, Taf5l, Taf9,
Tasp1, Tatdn2, Tax1bp1, Tbc1d31, Tbl1xr1, Tcf12, Tcf4, Tecr, Tef, Tenm2, Tent5c, Terf2, Tesmin, Tex261, Tex30, Tex48, Tex53, Tgfbr2, Thap7, Thbs3, Tle1, Tm9sf5, Tmcc3, Tmeff1, Tmem107,
Tmem170b, Tmem225, Tmem53, Tmem67, Tmem89, Tmem97, Tmtc1, Tnpo1, Tob1, Tollip, Tomm40, Trafd1, Triap1, Trim24, Trim37, Trim59, Trip12, Trmt2a, Trp53inp2, Trp53rka, Trp53rkb, Tsc22d2, Tsks, Ttc21a, Ttc23l,
Ttc34, Ttc39d, Ttc7, Ttc9c, Ttll11, Ttll7, Tubd1, Tulp4, Tusc3, Tut4, Tvp23b, Txndc9, Tzmp1, Uba5, Uba52, Ubald2, Ube2d3, Ube2dnl2, Ube2e1, Ube2e2, Ube2h, Ube2n, Ube2o, Ube2q1, Ube2t,
Ube2v2, Ube4b, Ubqln2, Ubr2, Ubr7, Ufsp2, Ugcg, Unc5d, Upf1, Uqcc1, Urb2, Usp1, Usp13, Usp2, Usp26, Usp34, Utp4, Vapa, Vars1, Vash2, Vezt, Vkorc1l1, Vldlr, Vps37b, Vps54,
Vps9d1, Wdr5, Wnk2, Wnt7a, Wtip, Wwp1, Xpnpep1, Xpnpep3, Xrcc1, Xxylt1, Yes1, Ythdc1, Ythdf2, Ywhah, Ywhaq, Yy1, Zbed3, Zbed4, Zbtb1, Zbtb12, Zbtb18, Zbtb25, Zbtb44, Zbtb8os, Zc3h4,
Zc3h6, Zdhhc5, Zfand3, Zfp184, Zfp217, Zfp24, Zfp276, Zfp292, Zfp316, Zfp36l1, Zfp37, Zfp384, Zfp513, Zfp523, Zfp58, Zfp652, Zfp687, Zfp740, Zfp800, Zfp804a, Zfp821, Zfp87, Zfyve28, Zgrf1, Znrf1,
Zswim5, Zzz3
